Organism: Homo sapiens
Source: Enrichr library DisGeNET
Set type: genes associated with a disease
Resource: https://www.disgenet.org

Genes (21):
IFT122, LMBR1, ATP7A, FLNB, NOG, AGPS, LONP1, ZIC3, GDF5, FLNA, FZD2, GPC6, RECQL4, GSC, SALL4, IHH, RNU4ATAC, GNPAT, FANCB, TBX3, SNRPB

Gene set: Short humerus
